chromatin binding
Nakaseomyces glabratus CBS 138, Gene Ontology annotations

Binding to chromatin, the network of fibers of DNA, protein, and sometimes RNA, that make up the chromosomes of the eukaryotic nucleus during interphase.

Identifier: GO:0003682
Parent terms: is a binding
Child terms with annotated genes: chromatin DNA binding (4); nucleosome binding (2); euchromatin binding (1)
Aspect: molecular function
Evidence codes: IEA electronic annotation

Genes annotated directly: enables, IEA (10):
CAGL0G06666g, CAGL0G07403g, CAGL0K06325g, CAGL0K02431g, CAGL0M00874g, CAGL0F00451g, CAGL0F05797g, CAGL0K04389g, CAGL0I02222g, CAGL0L02673g

Further genes annotated to more specific terms (7):
CAGL0A02695g CAGL0A03630g CAGL0I01584g CAGL0J09878g CHD1 ISW2 SNF2
